microRNA: rno-miR-5132-3p
Species: Rattus norvegicus
Database: miRDB v6.0
Method: targets predicted by MirTarget, scored from 50 to 100; a score above 80 is most likely real

Predicted targets, score 80 to 90 (19):
- Acvr2a (activin A receptor type 2A)
- C8g (complement C8 gamma chain)
- Cldn19 (claudin 19)
- Cntd1 (cyclin N-terminal domain containing 1)
- Cpeb4 (cytoplasmic polyadenylation element binding protein 4)
- Fkbp4 (FKBP prolyl isomerase 4)
- Mtor (mechanistic target of rapamycin kinase)
- Ogn (osteoglycin)
- Pmp22 (peripheral myelin protein 22)
- Ppm1l (protein phosphatase, Mg2+/Mn2+ dependent, 1L)
- Raph1 (Ras association (RalGDS/AF-6) and pleckstrin homology domains 1)
- Ripk4 (receptor-interacting serine-threonine kinase 4)
- Slain2 (SLAIN motif family, member 2)
- Sox6 (SRY-box transcription factor 6)
- Spon1 (spondin 1)
- Stc1 (stanniocalcin 1)
- Tcf12 (transcription factor 12)
- Zfp133 (zinc finger protein 133)
- Zfp157 (zinc finger protein 157)

Predicted targets, score 90 to 100 (6):
Ap1ar, Desi1, Klhdc10, Sec11a, Sh3yl1, Vezf1
